pluripotency
Homo sapiens, Harmonizome dataset GeneRIF Biological Term Annotations

Set type: biological term
Association: gene-biological term associations from literature-supported statements describing functions of genes
Measurement: association by literature curation

Genes (78):
ADAR, AICDA, AKT1, ASXL1, BIRC5, CCN2, CCND2, CDK8, CDKN1B, CNOT1, CNOT2, CNOT3, CTNNB1, DCLK1, DDX4, DEPTOR, DPPA5, DUX4L1, EZH2, FGF4, FOXD3, FOXO1, FOXP1, GJA1, H3C15,
HBEGF, HDAC1, HMMR, IGF1, ITCH, KDM1A, KDM6A, KLF2, KLF4, L1CAM, LAMA5, LEFTY1, LEFTY2, LIF, LIN28B, MBNL1, MBNL2, MIR145, MIR302A, MIR302B, MIR34A, MYC, MYCN, NACC1, NANOG,
NFKB1, NODAL, NR2F2, NR5A2, NR6A1, PATZ1, PAX6, PIK3CA, PLAC1, POLR3G, POU5F1, PRDM14, PTEN, PTPRC, PTPRZ1, RARG, SALL1, SHH, SIRT1, SMAD2, SMAD3, SOX17, SOX2, TERT, TGFB1,
TP53, UTF1, ZFP42
